Factor: Smarca4 (SWI/SNF related, matrix associated, actin dependent regulator of chromatin, subfamily a, member 4)
Species: Mus musculus
Database: ChIP-Atlas target genes
Method: ChIP-seq peaks within 1 kb of the transcription start site, averaged over public experiments; at most 1,000 genes are listed

Genes ranked by mean peak score (1000):
Asmt, Hjurp, A730008H23Rik, Slc39a13, Lsp1, Sfr1, Cables2, Oasl1, Dhrs9, Coq10b, Sfi1, Tpt1, Scrt2, Kbtbd2, Kmt2a, S100a3, Erlin2, Ubtd2, Man2b2, Tank, Sorbs1, Bsn, Prkra, Lims1, Lmna,
Runx1, Dusp5, Lmbr1l, Dynlt2a2, Dynlt2a3, Hnrnph1, Kiz, Sun1, Hmgn1, Disp2, Il6ra, Siah2, Ctbs, Dnmt3l, Adk, Ei24, Nup58, Gm13285, Ets1, Akain1, Pgrmc2, Tcte3, Sp2, Chac1, Snap25,
Gm13290, Gm13289, Sspn, Lats2, Xpo6, Celf5, Stk40, Tnfaip3, Arhgap24, Chst12, Lss, Amz2, Ermardl2, Cutc, Cox15, Ermardl1, Slc45a4, Nt5dc3, Tnfaip6, Kif23, Tbpl1, Sh3glb1, Shprh, Herpud2, Litaf,
Unc5b, Crebzf, Mtf2, Trim59, Bmp2k, Svop, Cast, Zdhhc1, Chgb, Srxn1, Lrrc8b, Ubtd1, Dynlt1b, Mms19, Xtbd1, Naa16, Cst3, Rtn4, Zbtb25, Fkbp5, Adprs, Fam110a, Iba57, Zbtb1, Atg10,
H2aj, Aox1, Rsad1, Eif4e, Klf2, Fchsd2, Nfkbia, Smpd3, Parp2, Abhd8, Gpat3, Nbeal1, Picalm, Slc1a4, Zfp595, Pdss1, Arl14ep, Fcrlb, Sh3bp5, Slc25a42, Serf2, Sri, Camp, Ermard, E2f8,
Elmod2, Rsph3a, Nfkbiz, Msh6, Utp3, Tmem19, Kbtbd7, Ahctf1, Tmem229b, Hal, Ap1ar, Rps29, Spire2, Dynlt2b, H2ac18, Sik2, Crem, Mrpl34, Rapgef3, Gfod2, Oxsm, Tbc1d4, Rmc1, Pcgf5, Usp2,
Mthfd2, Prdm15, H2ac19, Wdr89, Septin7, Wrnip1, Arid5a, Dhrs11, Ugcg, Mctp1, Ap5s1, Rab11fip1, Pgghg, Otud1, H3c15, H3c14, Pum1, Ddb2, Ankrd46, Cyp4f18, Osbpl9, Rchy1, Ndufa6, Tnfrsf12a, Snx27,
Mideas, Lbh, Gm13288, Setx, Sigmar1, Tmem65, Mttp, Vamp4, Zfand5, Trmt10a, Atp2b1, Aldh18a1, Ppif, Ralgds, Hdlbp, Meak7, Nphp3, Syncrip, Pira6, Lgals3, Zfp639, H4c8, Smim14, Gpd2, Smad6,
Mastl, Sertad2, Galnt9, Dennd6b, Eps8, Yme1l1, Aftph, Drc8, Gabpb2, Lrig2, Synj1, Btrc, Exd2, Clcn3, Cplx2, Tigd2, Zfp282, Hpca, Vrk1, Il1rap, Slc26a6, Sh3bp4, Urgcp, Adprh, Bloc1s1,
Fbxo4, Zkscan6, Mocs1, Cyth1, Syndig1l, Lpp, Ndrg1, Atxn10, Nfat5, Cilk1, Lrrc8c, Iqch, Aagab, Rwdd1, Rnf139, Tars3, Eps15, Clcn4, Nck1, Atrnl1, Nipsnap2, Marchf4, Atg16l1, Rhobtb1, Tnni2,
Rgs18, Abhd1, Zfp672, Ccdc88a, Fbxo7, Rassf5, Dclre1c, Tpst2, Gm13287, Mob4, Zfp869, Abcc5, Rnf187, Serpinb6a, Insig2, Ulk2, Pip4p1, Or10aa1, Nr2c2, Pira7, Pira4, Pira11, Gm14548, Elovl1, Ptprs,
Gnpat, Fsaf1, Usp28, Rpe, Atp1a3, Vps29, Rad9b, Wdr53, Fbxo45, Pla1a, Cdkn2b, Vamp5, Ing5, Cnpy3, Wac, Mtch1, Zfp64, Sesn1, Kcns2, Slc35a1, Vps36, Ripk1, Fhip1b, Fadd, Ttc39b,
Ddx20, Pcmtd1, Ift54, Ddx59, Ppm1f, 3110040N11Rik, Mesd, Denr, Ints10, Ugp2, Filip1l, Cib2, Dido1, Pde2a, Cdk4, Cdca4, Atp6v0a1, Wdr41, Cltc, Arl4a, Gm13275, Cfl2, Septin2, Iqsec3, Traf5,
Chd8, Spag9, Atg5, Ist1, Malt1, Cd300lf, Rab40c, Rffl, Prkag1, Cnnm4, Ptgs2, Srebf2, Fam3c, Babam2, Slc25a1, Pdlim7, Gne, Ifnar1, Hps1, Dpy19l4, Akap13, Nanos1, Mmaa, Slc17a8, Sirpa,
Per3, Nup54, Slc35e4, Fgfbp3, Lrp11, Nceh1, Tdrd7, Stk38l, Tatdn2, Retreg1, Ppfia3, Slc35a5, Atg3, Ptpn12, Gorasp2, Rbks, Fitm2, Dusp12, Zc3h14, Bcl10, Ly96, Neil1, Birc6, Aldh3a2, Rubcn,
Nme1, Ccdc71l, Stx6, Fxr2, Shoc2, Bbip1, Tesmin, Sik1, Prkag2, Nmt2, Fam168a, Creb5, Ahi1, Myo10, Mon2, Slc22a15, Vim, Herpud1, Zcchc24, Matcap2, Klhl24, Dnajc1, Zfp41, Borcs5, Raly,
Fbxo15, Zhx1, Glg1, Kctd11, Pabpc4, Ncbp3, Hlcs, Gmds, Fer, Tprkb, Nat8f1, Raf1, Fbxw11, Itgb1, Ctbp1, Bms1, Eno1, Rsph3b, Ddx19b, Pik3r1, Rpia, Slc17a5, Rnaset2b, Cox18, Fubp3,
Irf2, Slc25a25, Zfp740, Trip4, Rcan1, Aff1, Ascc3, Hmgn2, Miso1, Rpl5, Arl8a, Glra1, Stat3, Cpe, Leprot, Kat5, Wdsub1, Nfe2, Wwp1, Clec12a, Sbno2, Mtmr4, Spi1, Bcl2l11, Hif1a,
Smim13, Plec, Limk2, Kdm3a, Ift46, Acsl1, Dennd4c, Fam227b, Dtwd1, Ehd1, Inpp5f, Spty2d1, Cav2, Bbs12, D16Ertd472e, Notch2, Rarg, Ermp1, Thoc1, Bhlhe40, Gm27021, Emc8, Synj2, Osmr, Uap1,
Efcab14, Gpr35, Carmil1, Rhot2, Hspa4l, Vamp1, Nacc2, Gm13279, Gm13278, Rnf38, Bambi, Sde2, Rbm43, Gclm, Cox4i1, Camkk2, Timp2, Slc29a1, Zfp697, Mrps16, Trim24, Stambpl1, Tor1aip2, Ltbr, Gpr19,
Nsun6, Atxn7l1, Stxbp3, Mterf1a, Adrm1, Phf7, Bap1, Pnrc1, Mia2, Tmem106b, Zmym5, Ift57, Orai2, 2300009A05Rik, Secisbp2l, Mob3a, Syngr2, Dcaf6, Itgb7, Camsap2, Btbd6, Tet3, Wdr36, Asap1, Mycbp2,
Hmgcr, Ypel5, Nr1d2, Inpp4a, Phf14, Dhcr7, Tlr4, S100a10, Izumo4, Fblim1, Gm13272, Pdlim2, Stag1, Tnpo1, Mocos, Zfp553, Rrm2b, Epb41, Parp16, Upp1, Smarcd2, Itgav, Eef2kmt, E4f1, Eif1ax,
Tlnrd1, Cetn4, Map3k3, Aacs, Cacul1, Slc2a13, Slc35f5, Piezo1, Homer3, Celf1, B3galt6, Gadd45a, Degs1, Emp3, P2rx4, Slc3a2, Tjp2, Cpt2, Lmbrd1, Agl, Atrn, Tmem170, Tmem64, Commd1, Igfbp7,
Gatad2a, Ptpn2, Tor1aip1, Leo1, Wdfy2, Phlda3, Pcbp2, Colgalt1, Mix23, Mlf2, Fam53c, Ninj1, Ip6k1, Qsox2, Gtf2a1, Fas, Kdm3b, Casp8, Epc1, Mthfd1l, Kifc1, Rbm17, Dynlt1f, Prpf3, Naglu,
Gmfb, Ulk3, Abhd11, Cyrib, Rbm27, Carm1, Faap20, Vrk2, Dennd4a, Foxp1, Cep120, Hira, Zyx, Tef, Sez6l2, Asphd1, Oxct1, Mpc2, Polm, Triobp, Il1r1, Rom1, Eml3, Rpl10a, Psmd3,
Tomm20, Tex10, Ctse, Dynlt1c, Ncoa5, Rnaset2a, Pfkfb3, Gtf2e2, BC049762, Fnip1, Fam162a, Btbd8, Mrpl40, Slc41a2, Slc60a2b, Ctnnal1, Gbp3, Sdf4, Adpgk, Sec61a2, Nr1d1, Qtman, Tirap, Ube2h, Nudt18,
Mib2, Rgl1, Ufl1, Nupr2, Fbp2, Wdr4, Enthd1, Il18rap, Prune2, Mex3c, Hdgf, Akap10, Acot9, Morc3, Ptp4a2, Snx7, Mios, Sntb2, Naa35, Fam117b, Exosc8, Alg5, Zfp943, Zfp942, Opn3,
Mgat1, Ccnl2, Adamtsl4, Dennd4b, Slc15a3, Ankrd37, Proser3, Hspb6, Med7, Rnf125, Anapc4, H3f3b, Myo1d, Zfp341, Tes, Mpv17l, Zfat, Tmem181a, Slc35f4, Slc68a2, Cdr2, Tpk1, Ifngr1, Ccdc92b, Pcyt1a,
Gsr, Nudt1, Nr3c1, Limk1, Schip1, Chrnb2, Nuak1, Rc3h1, Dync1li2, Arnt, Ptp4a1, Olr1, Lig3, Zfp148, Slc25a45, Sgms1, Hic1, Dnajb1, Tmem42, Hibch, Faf1, Atp1b3, Phldb1, Arap1, H4c14,
Sanbr, Slc48a1, Serinc5, Paqr7, Cbx5, Slc37a4, Selenot, Mlxip, Isg20, Nat9, Adgrg1, Zcchc9, Twsg1, Atosb, Echs1, Rnf115, Polr3c, Strn, Ark2n, Rasa1, Fmnl3, Dip2b, Siral2, Zfp277, Dock4,
Tmem17, Dpy30, C9orf72, Arhgap18, Sh3gl1, Setd2, Zfp398, Adcy10, Prkacb, Brd2, Rock2, Mtres1, Unc80, Gpatch2l, Thada, Lclat1, Itprid2, Rhoq, Ccdc186, Pcnx4, Dis3l, Arpc5, Nin, Fbxl4, Mtus1,
Plcxd2, Dnajc3, Nxpe3, Cmtm6, Nop14, Grk4, Iqgap1, Ikzf5, Acadsb, Insr, Gusb, Diaph1, Fads2, Eaf2, Tbc1d1, Slf2, Klra2, Khdc4, Sppl2a, Flt3l, Sem1, Prmt2ip, Pdk1, Ttyh2, Slc9a1,
Rapgef6, Hrh1, Rnf216, Chd9, Slc25a32, Dcaf13, Ubac1, Clybl, Slc27a4, Cnot8, Exoc2, Pdxdc1, Zcrb1, Pphln1, Itprip, Vinac1, Ttl, Hexim2, Soat2, Pisd, Coro1c, 9930111J21Rik2, Srp19, Thbs3, Lrrfip1,
Nt5c3, Marchf3, Snta1, Dusp8, Rabgef1, Rgs19, Tmx4, Rps3a1, Lrp8, Kansl3, Irak2, Mdm2, Tax1bp3, Emc6, Xrn2, Gxylt1, Avl9, Atosa, Caprin1, Sdha, Ccdc127, Tcf25, Rnf103, Myadm, Gm13276,
H2-DMa, Trim13, Ifnz, Ccni, Stat1, Pde7b, Tstd3, Pdp1, AW549877, Plin3, Sft2d2, Capn7, Atp1a1, Tut7, Dap3, Mterf1b, Nrbf2, Arl5b, Pradc1, Got2, Cct7, Anp32b, Dennd2c, Gtpbp4, Psma6,
Trim28, Nckap1l, Tmem154, Gyg1, Lrrc59, Vps4b, Rasgef1b, Vps26c, Cebpg, Rheb, Cdyl, Ccm2, Rb1cc1, Cotl1, Paip2b, Trnau1ap, Srd5a3, Rcn2, Agap1, Pirb, Opa3, Sfxn3, Cd2ap, Vps8, Ssbp1,
Itpr2, Ccp110, Anp32e, Fam107b, Myl12a, Peli1, Vps18, Slc30a5, Polg, Ywhag, Mlh1, Epm2aip1, Sgsm2, Ypel3, Atp5mc2, Pold3, Kctd6, B4galnt1, Frmd4a, Rel, A130010J15Rik, Ccny, Rgs10, Zfp696, Gpr137,
Bad, Slc39a10, Srf, Polr3e, Ldb1, Ado, Rpn2, Mroh8, Dph5, Zfp706, Clec4a1, Dtwd2, Idh1, Zmym6, Ssna1, Ankhd1, Anapc2, Acvr2a, Btaf1, Set, Yif1b, Tsn, Uvssa, Trim65, Dhx32,
Gbp2, Flvcr1, Atp6v1h, Hnrnpab, C5ar2, Clcf1, Eci1, Cds2, Resf1, Usf1, Lypla1, Slc25a24, Ibtk, Cyld, Tada1, Caprin2, Lnpep, Ap1g1, Mnd1, Adcy7, Setd4, Smim15, Tex2, Susd6, Rnls,
Lrrc42, Ift25, Ap3b2, Smc5, Epc2, Psmd12, Gigyf2, Zfand4, Cln5, Kctd20, Nt5dc1, Tfeb, Ankrd24, Pafah2, Smarcd1, Letm1, Atic, Strip1, Zc3h15, Zfp386, Arsg, Pold4, Asxl1, Taf4b, Mtmr14
